Factor: EHF (ETS homologous factor)
Species: Homo sapiens
Database: ChIP-Atlas target genes
Method: ChIP-seq peaks within 1 kb of the transcription start site, averaged over public experiments; at most 1,000 genes are listed

Genes ranked by mean peak score (1000):
MTRNR2L2, TRIP4, ZBTB47, RGPD2, RGPD1, MTRNR2L8, FIBP, SNRPB2, ZMAT2, ZNF169, WDR55, ZNF460, MTFR2, GABPB2, KIF3B, ADPRHL1, CDIN1, KTI12, VPS41, RAB1A, MGST2, RPS6, PPIP5K2, GIN1, MON1B,
GARS1, TMEM186, PMM2, GPATCH4, RBM12, CPNE1, PGBD4, EMC7, PPP1R11, LCN2, TRUB1, VCPIP1, C8orf44-SGK3, ATP2B4, ARB2A, HPS5, GTF2H1, EXT2, TTF1, CASP4, SACM1L, SLX4IP, MRPL44, RBM34, CSTF1,
AURKA, C2CD2L, TSC22D4, ETV6, TAF12, MIEN1, AATF, FBXW7, RAPGEF6, RNPC3, RNASE7, POC5, CHCHD5, TBPL1, ZKSCAN5, SCP2, TPD52L2, SMG7, PIGO, COX7C, NAT1, ZNF180, NCBP2AS2, NCBP2, JUN,
MOCS3, DPM1, CHFR, TTC14, MRM1, PIGBOS1, PIGB, ITGAV, USP3, DUSP28, ANKMY1, TMEM87B, GALNT7, UGGT1, NUDT2, KIF24, AXDND1, FERMT1, AP1M1, TOR1AIP1, NOB1, CFAP418, WBP1L, FAM32A, YWHAZ,
LMAN2, PRRC2B, TSSK6, NDUFA13, PDE12, TCERG1, LRP10, MRPL52, IDH3A, CLN3, PPP4R3B, DYNLRB2, NSUN3, DHFR2, PTK2B, RASA2, EIF2B5, ATP6V0D1, CWC25, COTL1, SDAD1, SCNM1, LYSMD1, INO80C, UBE2L3,
TRAPPC6A, STK4, BLOC1S3, CLTA, SMC6, GEN1, TIAL1, TM2D1, GSDMC, ZRANB2, SLBP, CSTA, UBB, RPS7, MYL12B, RTRAF, IPPK, FMO4, NDUFV2, FZD1, CUEDC1, TXNIP, SLPI, C19orf53, WDR83OS,
WDR83, USP36, PHKG2, TOGARAM1, KLHL28, RPL6, PTPN11, VPS33B, PI3, ZDHHC12, PCM1, MIEF2, FLII, SEPTIN9, TMEM154, RASGRF1, ZCCHC10, DR1, AKIRIN2, WDR46, PFDN6, C5orf34, USP8, SDCBP, RAD50,
CHCHD2, TAX1BP3, EMC6, BCL2L2-PABPN1, BCL2L2, UQCRC2, SNUPN, POLR2M, STYXL1, RPS19, FNDC3A, VPS25, GRB7, COX5B, SPRED2, UBR1, FYRD1, NMRAL1, HMOX2, OTUB1, OPA3, SLC33A1, PFDN5, SLC10A7, ZNF468,
RNPEP, MTPN, LUZP6, ABCB8, SKAP2, SLC25A32, DCAF13, KICS2, BLCAP, RBBP5, MTRNR2L9, C11orf52, SLC38A10, ZNF317, TRIM35, C8orf76, C6orf89, WIPF2, KXD1, TMEM248, MEIS1, SLC67A1, GNAL, GALK2, SBNO2,
ANKRD17, ZNF791, ZNF490, DDX21, NLRP1, SLC71A3P, EIF3D, WDR43, LAS1L, ALPK1, NFKB1, CSNK1E, GTSE1, ZNF622, DUSP14, TTLL3, HARS2, HARS1, GRPEL2, SMIM15, ATP5MJ, EIF1AD, BANF1, ARHGAP12, FAAP24,
CEP89, ZFAND3, ACTR6, UBR7, TTC23, LRRC28, GON7, H2BC11, ZAR1L, FAM227B, DTWD1, BRCA2, STIL, WDR76, SAP30L, COPS2, SP100, KDM5A, CCDC77, CCDC137, C1RL, MTIF2, ZNF570, ZNF569, SF3B5,
LYPLA2, SF3B2, ZNF668, ZNF646, ABCD4, ZNF2, BEST3, BRINP3, YJU2, TNPO3, DHDDS, ZNF518A, SNRPB, ZNF408, DAPP1, ARHGAP1, RUNDC1, PTGES3L-AARSD1, PTGES3L, MTMR9, IDH3B, DBNL, CYBC1, SLC38A9, RNF20,
NAA35, ZNF701, XDH, PPP2R1A, GRN, ULK4, CDC25B, MYBBP1A, CDK6, CCNT1, ING3, KCTD5, STEAP4, GTF2H2C_2, GTF2H2, C4orf33, SLC1A5, BEGAIN, HEATR1, UBXN4, ARHGEF1, TMBIM4, SNX27, CNOT6L, SMARCAL1,
SKIC2, NELFE, GNPAT, FSAF1, USPL1, SLTM, HMGB1, FCF1, COPB2, AREL1, AP1G2, XRCC2, SPTLC1, ID3, NOL11, CHMP4A, TLR6, SRSF7, MECOM, CSNK1G1, TNIP3, SPRY1, MED18, DCT, WDR24,
MIA3, FAR2, SCAND1, MTRF1, BRMS1, SMG8, TOPBP1, TF, NME9, MRPL24, SLC71A2, UNC45A, CISD1, PHB2, VPS13B, CHD8, RABEPK, TMED7-TICAM2, TMED7, ALOX5AP, SFT2D3, NAA50, ZNF335, LSM8, TMEM258,
FEN1, SUPT16H, PPM1B, PALS1, LYN, RPS14, NUDT5, DEF6, CDC123, GTPBP10, ZNF684, RPL19, PNPO, RBM27, H2BC12, H2AC12, XRCC4, TMEM167A, SLC45A4, PWP1, POLR2B, NOA1, TMF1, SP140L, RACGAP1,
ESR2, EPHA2, UTP3, STRADA, SLC39A11, AKAP1, TMEM101, STING1, VTA1, NMBR, TFB2M, RPF1, INCENP, CNST, CCDC126, SKP2, LMBRD2, HNRNPF, SEC24C, TUSC1, BBC3, TOB1, RBM45, PSMF1, PPP1R15B,
LARP4B, HYI, RFT1, TADA2A, PRIM2, ACACA, PROCR, PTPRE, BCL2A1, TSSC4, SDHD, HDAC9, CDKL3, METTL6, LTN1, H2AC11, EAF1, TCP1, SLC13A3, MRPL18, VPS18, TNFSF13, TPRKB, SAMD12, MINDY3,
DELE1, ZNF419, NMT1, DCAKD, SLC66A3, RSRC1, HIKESHI, DDX23, DNAJC14, UMAD1, SYT11, GRWD1, GON4L, ALG10B, CLSTN1, TMEM222, RASGRP3, PDCD2, GATAD2A, GDAP1, BORCS7, MKNK1, GPR108, DHX15, TMEM123,
STAM2, UBL7, TM9SF2, MCTP1, WFDC3, DNTTIP1, TPRN, SNAPC5, RABGAP1L, ZNF512, UTP25, MRPL28, WDHD1, TMEM208, SOCS4, MTERF1, FBXL9P, IQCH, AAGAB, TBX18, PCYT1A, AGGF1, ZNF766, SEC31A, RPL27,
MPPE1, TATDN1, NDUFB9, SASS6, ANKRD22, IFI16, ZMYND12, SHKBP1, PPCS, JOSD2, ERCC6L2, CRTC2, CCDC30, ATG9A, ANKZF1, SLC39A9, MMP24OS, MMP24-AS1-EDEM2, KLHL20, ERH, DYNC1I2, CRADD, MYG1, KIF23, ZKSCAN1,
XRCC5, UTP23, PARP4, UBOX5, GAPVD1, FASTKD5, FANCF, ZNF629, SARNP, ORMDL2, CPNE8, PPIL2, FILIP1L, TXNDC17, MFSD6, KIAA0753, ZNF846, TIMM10, FBXO38, CLPTM1, CARD6, ARK2N, THAP10, LRRC49, DPP3,
SIRPB2, DDX56, AP3S1, RECQL, GOLT1B, INVS, ERP44, RALGAPB, MGA, BORCS5, PLAC8, ZNF787, NIBAN2, EXOSC3, UBAP2L, SUGP1, SPR, SNRPD3, MAU2, KIF18B, GUCD1, LTAP1, BZW1, ZSWIM3, YARS2,
NUP42, CD2BP2, ACOT8, ZNF284, RNF7, TFIP11, SEC14L1, NDRG1, C15orf62, RBL2, DGKH, MRPS33, NPRL2, CYB561D2, SYF2, STK36, RNF25, RASA1, PEX12, LLPH, CBLL1, ZNF112, SUDS3, CXXC5, ZBTB20,
ZNF528, NOP2, GPX1, ATG4C, MMUT, CHMP4B, CENPQ, CCNI, ERCC5, ZNF264, FICD, TRPC4AP, DDX49, COPE, RIOK3, ZNF557, NR1H2, CYTH1, ABCG1, SLC25A44, WRAP53, RABEP2, CHMP1B, TTC23L, MPG,
TVP23B, PNPLA2, GTF2H2C, WDR11, TOMM6, SPPL2A, CREBRF, CLASRP, TOR4A, SSBP1, PRRG4, FSIP1, ZCCHC7, UBN2, URM1, CEP192, TINF2, HGS, ARL16, AKAP11, ZDHHC5, RAPGEF3, PIGC, KRT18, TRIM11,
MROH6, ELMOD2, C2orf42, UTP18, SLC7A6, MBTD1, HIPK1, CRNKL1, CFAP61, BORCS6, SLU7, SART3, PIK3C3, ISCU, GABARAP, AQR, OSER1, DAZAP2, CDK11A, ZSCAN25, ZFP62, FUBP3, CLTC, PIGU, NSUN5,
EIF5A2, UBXN8, HOMER1, SDHAF3, TDP1, FNTA, EFCAB11, STK11IP, LPIN3, ETFDH, CCR7, C4orf46, NUP107, IFT70B, TARS1, C1orf74, TRIM38, MCL1, MARK2, ERBIN, ACBD5, ZDHHC6, VTI1A, ZNF302, SELL,
FRK, DNAJC2, LCE3D, ICE2, NUP214, METTL2A, CDK12, PPP1R3D, FAM217B, ZNF789, TMOD3, RPL32, RPL23, RASSF7, PARN, LMNTD2, ING2, UFC1, TRMT6, SF3A3, MCM8, KLHDC4, IKBKE, FAM219A, DNAI1,
TIAM1, ZNF708, PTPN12, CIAO2A, SETD4, RSRP1, PSMD14, PGM2, PEX16, CEP120, CDK1, TMCO1, THAP5, SPAAR, DNAJB9, CHMP2A, PGM2L1, NIFK, LCMT2, MAPDA, LRRC8A, KYAT1, INTS9, HMBOX1, ZGRF1,
MGME1, LARP7, CYP20A1, CLASP1, MICU2, WRAP73, WDPCP, PDSS1, MDH1, ASF1B, RBL1, PEX2, LUC7L, TLN1, CREB3, RPL11, INIP, GULP1, EIF2AK1, ZNF765-ZNF761, ZNF765, RPN1, ZFPL1, RAB4B, MOB4,
DMTF1, CDK5RAP3, CDCA5, UPF2, PSMB10, PDE4D, ITGB3BP, EIF3E, EFCAB7, CAMP, NOL10, ZNF384, NCOA3, MAGEH1, DNAJA3, SNRPE, NAPG, CIROZ, TMIE, TAF2, MC1R, DPAGT1, ALS2CL, RPL29, CEBPZ,
RRN3, PTCHD4, ARHGAP18, MRPS18B, GAR1, GALE, DCTN6, SNX16, RHBDD2, PTPN1, NSA2, MMP3, GFM2, ARPC3, UBA52, CTU1, ATG16L1, SP110, SLFN5, L3HYPDH, JKAMP, ZC3HC1, SET, SLC25A45, PRR15,
GABPA, ATP5PF, NUDT15, MEN1, ABCF1, TMEM33, PTBP3, NPC1, HNRNPL, EXOC2, SETD3, PRMT6, NUP155, MAN1A2, DENND1B, CCNK, CABLES2, RHBDD1, PDCD6IP, CCDC107, BBS10, POLR3B, ARHGAP32, RNF6, OPA1,
LEKR1, CGGBP1, C3orf38, VASP, TMEM245, CBFA2T2, HINT1, GCH1, CCZ1B, VTCN1, TXNRD1, SERP1, RPL37, MLKL, EIF2A, SLC35A3, MEMO1, IQGAP3, SACK1E, KLHL18, KIF9, RPS3, PRKAB1, RARS1, PTGS2,
ELMO3, ARHGEF7, CFAP298-TCP10L, CFAP298, TPM3, PRKCE, MED23, EBNA1BP2, DHX37, CFAP57, CKMT1A, SEC61G, MKRN1, GTF2A2, DHX8, TPX2, TAF1B, RPL28, OSBPL7, GTF3C5, TLR4, CDK13, BIRC3, CAST, SLC9A8,
NFKB2, KANSL1, CUL7, ANKRD28, AGPAT4, ABT1, ZNF547, TRAPPC2B, PTK6, GOSR1, CCT5, ATPSCKMT, ALG10, SNRNP35, MEF2A, ZNF211, STAP2, PSMC1, ERGIC2, TADA3, ARPC4-TTLL3, ARPC4, TMEM9B, CTDP1, ARPC2,
YPEL5, TMEM38A, SMIM7, RPL36AL, MR1, MGAT2, FUCA2, DBI, C2orf76, PDCD6, NUF2, MORC3, PLXNB2, RAB5IF, NUTM1, NOP10, MYL12A, GCC1, HSPH1, CLEC2B, TPK1, SDHAF2, NARS1, INTS12, INO80,
GTPBP3, GSTCD, GOLGB1, ESCO1, CUTC, CPSF7, COX15, ANKRD13A, STAMBP, SPHK2, RPL31, RPL18, MED4, AURKAIP1, RPS27L, RNF224, POC1A, MTRNR2L10, GPS2, MAGOHB, HIGD2B, GLRX2, BBS4, ZNF226, SH3TC2,
MMACHC, IPO8, COX6B1, CCDC163, ATR, APRT, ANKRD40CL, WDR3, SECISBP2, H4C11, GDAP2, GBP2, ANXA4, ALAD, RNPS1, RBBP9, IREB2, ECI1, RPSA, RNGTT, PIH1D1, GALNT4, WDR73, SYS1, SOS2
